# ISHIKAWA(HERAKLIO)02ER-

Organism: Homo sapiens
Source: Harmonizome dataset COSMIC Cell Line Gene CNV Profiles
Set type: cell line
Association: gene-cell line associations by copy number variation of gene across cell lines
Measurement: copy number variation by microarray

High copy number (257):
KIT, CHIC2, RPL21P44, GSX2, GEM, FSBP, RAD54B, PDGFRA, RPL30, RIDA, LAPTM4B, PDP1, NIPAL2, VIRMA, CDH17, POP1, SNORA72, MIR378D2, CIBAR1-DT, RNF19A, LOC100288748, TMEM67, RBM12B-AS1, MTDH, KCNS2,
SPAG1, RBM12B, SLEAR, CIBAR1, POLR2K, TRIQK, OSR2, ESRP1, YWHAZ, COX6C, STK3, SNX31, RGS22, FZD6, ANKRD46, MIR3151, TSPYL5, PABPC1, MIR4471, INTS8, BAALC, FBXO43, LINC02906, DPY19L4, NDUFAF6,
UQCRB, SDC2, CPQ, ATP6V1C1, ZNF706, FLJ46284, TP53INP1, LOC100500773, CCNE2, RUNX1T1, PTDSS1, MIR3150B, PLEKHF2, MIR3150A, SLC25A32, GDF6, MIR599, MIR875, CPNE3, KLF10, CTHRC1, RRM2B, SLC7A13, MIR4661, WWP1,
ATP6V0D2, AZIN1, DCAF13, UBR5, RMDN1, OTUD6B, NCALD, PSKH2, MIR5680, OSGIN2, NACA4P, REXO1L2P, CNGB3, CFAP418, DCAF4L2, DECR1, VPS13B, CALB1, LINC00534, NBN, PIP4P2, SLC26A7, ODF1, GRHL2, DPYS,
LOC101241902, IL7, IMPA1, SLC10A5, LRP12, ZC2HC1A, SNX16, ZFAND1, PKIA, CNBD1, DCSTAMP, CHMP4C, PMP2, MRPS28, FABP12, FABP4, FABP9, FABP5, HEY1, STMN2, MIR5708, PAG1, RIMS2, ZBTB10, SYBU,
RSPO2, TPD52, ENY2, EIF3E, NUDCD1, TRHR, EMC2, EBAG9, ZNF704, PKHD1L1, TMEM74, ZFPM2, ANGPT1, KCNV1, ABRA, OXR1, UTP23, MIR3610, RAD21, RAD21-AS1, EIF3H, AARD, LINC00536, SLC30A8, MED30,
TNFRSF11B, COLEC10, MAL2, TAF2, SAMD12-AS1, DSCC1, ENPP2, CCN3, ASAP1-IT1, MIR5194, EXT1, CYRIB, ASAP1, ADCY8, SACK1A, SAMD12, ZHX2, DERL1, GSDMC, SACK1A-AS1, DEPTOR, C8orf76, MIR4663, KLHL38, RNF139,
ATAD2, ZHX1, MTBP, FBXO32, SNTB1, TYW2, HAS2-AS1, NTAQ1, HAS2, TMEM65, TATDN1, ANXA13, MTSS1, NDUFB9, FAM91A1, MRPL13, FER1L6-AS1, COL14A1, SNORA31, ZNF572, FER1L6, SQLE, WASHC5, NSMCE2, TRIB1,
CCDC26, LINC00861, SNORA25, LRATD2, WT1-AS, WT1, PAX6, DCDC1, DNAJC24, IMMP1L, ELP4, PAX6-AS1, RCN1, SDHD, FDXACB1, TIMM8B, CCDC178, HSPB2-C11orf52, ALG9, CFAP68, PPP2R1B, DLAT, NKAPD1, PIH1D2, DIXDC1,
HSPB2, CRYAB, SPRY2, SIK2, PCAT1, MATN2, MIR1206, CA3, RBIS, LRRC69, E2F5, CA2, MIR1205, MIR1207, MIR1208, MMP16, TMEM64, CA1, LRRCC1, CA13, NECAB1, SNORD77, RALYL, LINC02912, CCAT1,
POU5F1B, MIR2053, CSMD3, TRPS1, SNORD112, MIR1204, PVT1

Low copy number (31):
- SNAI2 (snail family transcriptional repressor 2)
- PPDPFL (pancreatic progenitor cell differentiation and proliferation factor like)
- UBXN2B (UBX domain protein 2B)
- CYP7A1 (cytochrome P450 family 7 subfamily A member 1)
- SDCBP (syndecan binding protein)
- NSMAF (neutral sphingomyelinase activation associated factor)
- FAM110B (family with sequence similarity 110 member B)
- TOX (thymocyte selection associated high mobility group box)
- UBE2V2 (ubiquitin conjugating enzyme E2 V2)
- CLXN (calaxin)
- COL4A2 (collagen type IV alpha 2 chain)
- ST18 (ST18 C2H2C-type zinc finger transcription factor)
- LOC286177 (uncharacterized LOC286177)
- LINC00588 (long independently transcribed non-coding RNA 588)
- BPNT2 (3'(2'), 5'-bisphosphate nucleotidase 2)
- LOC100507651
- PCMTD1 (protein-L-isoaspartate (D-aspartate) O-methyltransferase domain containing 1)
- COL4A1 (collagen type IV alpha 1 chain)
- FUT2BP (fucosyltransferase 2B, pseudogene)
- SNTG1 (syntrophin gamma 1)
- PXDNL (peroxidasin like)
- FUT2 (fucosyltransferase 2 (H blood group))
- GPR173 (G protein-coupled receptor 173)
- TSPYL2 (TSPY like 2)
- FAM156A (family with sequence similarity 156 member A)
- IQSEC2 (IQ motif and Sec7 domain ArfGEF 2)
- KDM5C (lysine demethylase 5C)
- LINGO2 (leucine rich repeat and Ig domain containing 2)
- FFAR3 (free fatty acid receptor 3)
- LOC284344 (uncharacterized LOC284344)
- CES1P1 (carboxylesterase 1 pseudogene 1)
